Organism: Homo sapiens
Source: Rat Genome Database disease ontology annotations
Evidence codes: IAGP association of genotype and phenotype

Genes annotated directly (2):
- COL1A1 (collagen type I alpha 1 chain): IAGP from ClinVar PMID:25741868
- COL1A2 (collagen type I alpha 2 chain): IAGP from ClinVar PMID:25741868

Disease: Colon Diverticulum
A pouch or sac opening from the COLON.
Identifier: DOID:9006657
Synonyms: colon diverticula; Colonic Diverticula; colonic diverticulum
Parent terms: is a Diverticulum
